Disease: DeSanto-Shinawi syndrome
Species: Caenorhabditis elegans
Database: Alliance of Genome Resources disease annotations
Description: A syndrome that is characterized by global developmental delay apparent in infancy or early childhood and associated with characteristic dysmorphic facial features, such as broad forehead, depressed nasal bridge with bulbous nasal tip, and deep-set eyes and that has material basis in heterozygous mutation in the WAC gene on chromosome 10p11 or deletion at chromosome 10p12-p11.
Identifier: DOID:0081126
Synonyms: DESANTO-SHINAWI SYNDROME DUE TO WAC POINT MUTATION; DESSH; developmental delay, behavioral abnormalities, facial dysmorphism, and ocular abnormalities; Facial dysmorphism-developmental delay-behavioral abnormalities syndrome due to 10p11.21p12.31 microdeletion; Facial dysmorphism-developmental delay-behavioral abnormalities syndrome due to WAC point mutation; WAC-RELATED CONDITION
Parent terms: is a autosomal dominant disease; is a syndrome; is a Muscle Hypotonia; is a Developmental Disabilities; is a Eye Abnormalities; is a Craniofacial Abnormalities
Evidence codes: IEA electronic annotation

Associated genes (2):
- wac-1.1 (WW domain-containing protein): implicated via orthology, IEA based on WAC (Hsa), wcy (Dme)
- wac-1.2 (WW domain-containing protein): implicated via orthology, IEA based on wcy (Dme)
